Organism: Homo sapiens
Source: Harmonizome dataset DisGeNET Gene-Disease Associations
Set type: disease
Association: gene-disease associations curated from genetic association studies
Measurement: genetic association by data aggregation from genome-wide association and other genetic association studies

Genes (7):
- GNAS (GNAS complex locus)
- ACVR2A (activin A receptor type 2A)
- TBC1D24 (TBC1 domain family member 24)
- IGF1 (insulin like growth factor 1)
- CYP27B1 (cytochrome P450 family 27 subfamily B member 1)
- PTH (parathyroid hormone)
- GPR35 (G protein-coupled receptor 35)

Gene list: Osteodystrophy
Link: https://www.disgenet.org/browser/0/1/0/C0264009
